# D-glucuronate catabolic process

Organism: Mus musculus
Source: Gene Ontology annotations
Aspect: biological process
Evidence codes: IDA direct assay; IEA electronic annotation; ISO sequence orthology

The chemical reactions and pathways resulting in the breakdown of D-glucuronate, the D-enantiomer of glucuronate.

Genes annotated directly (5):
- Dcxr (dicarbonyl L-xylulose reductase): involved in, IDA PMID:11882650; ISO PMID:22042873
- Xylb (xylulokinase homolog (H. influenzae)): involved in, ISO PMID:23179721
- Akr1a1 (aldo-keto reductase family 1, member A1): acts upstream of or within, IDA PMID:15769935 | involved in, IDA PMID:38160; ISO; IEA
- Sord (sorbitol dehydrogenase): involved in, IDA PMID:38160
- Cryl1 (crystallin, lambda 1): involved in, IDA PMID:38160

Identifier: GO:0042840
Synonyms: D-glucuronate breakdown; D-glucuronate catabolism; D-glucuronate degradation
Parent terms: is a glucuronate catabolic process
